Set: lipid droplet formation
Species: Homo sapiens
Database: Harmonizome dataset GO Biological Process Annotations 2023
Link: http://amigo.geneontology.org/amigo/term/GO_0140042
Set type: biological process
Association: gene-biological process associations from curated gene annotations
Measurement: association by literature curation

Genes (13):
AUP1, BSCL2, CDS1, CDS2, FITM1, FITM2, LDAF1, PLA2G4C, RNF213, SFI1, SMIM22, SQLE, ZFYVE1
